GO0031012 extracellular matrix
Rattus norvegicus, miEAA, miRWalk GO mature

microRNAs (10):
rno-miR-125a-5p, rno-miR-124-3p, rno-miR-338-3p, rno-miR-292-5p, rno-miR-664-3p, rno-miR-290, rno-miR-132-3p, rno-miR-494-3p, rno-miR-29b-3p, rno-miR-133a-3p
